Relations of Homo sapiens ATP1B4 in curated interaction databases, through Pathway Commons

ATP1B4 interacts with ASGR1 (IntAct/BioGRID) [PMID 32296183]; ATP1A3 (BioGRID) [PMID 26344197]; ATP1A4 (IntAct/BioGRID) [PMID 26186194, 28514442, 33961781]; BTN2A2 (IntAct/BioGRID) [PMID 26186194, 28514442, 33961781]; C3orf52 (IntAct/BioGRID) [PMID 32296183]; CNTNAP3 (IntAct/BioGRID) [PMID 26186194, 28514442]; CSGALNACT2 (IntAct/BioGRID) [PMID 32296183]; CXCL9 (IntAct/BioGRID) [PMID 32296183]; EMC1 (IntAct/BioGRID) [PMID 26186194, 28514442, 33961781]; EMC3 (BioGRID) [PMID 26186194]; ENTPD7 (IntAct/BioGRID) [PMID 26186194, 28514442, 33961781]; ERGIC3 (BioGRID) [PMID 26939788]; ERLEC1 (BioGRID) [PMID 33961781]; ERMP1 (IntAct/BioGRID) [PMID 32296183]; FAM8A1 (BioGRID) [PMID 33961781]; FCGRT (IntAct/BioGRID) [PMID 26186194, 28514442]; GAPDHS (BioGRID) [PMID 33961781]; GAS6 (IntAct/BioGRID) [PMID 26186194, 28514442]; GLB1L2 (BioGRID) [PMID 26186194]; HLA-A (BioGRID) [PMID 26186194]; HLA-DPB1 (BioGRID) [PMID 26186194]; HLA-DRB1 (BioGRID) [PMID 33961781]; ITGA7 (IntAct/BioGRID) [PMID 26186194, 28514442, 33961781]; ITPRIP (BioGRID) [PMID 26186194]; JAG2 (IntAct/BioGRID) [PMID 26186194, 28514442].
ATP1B4 interacts with KCNJ8 (BioGRID) [PMID 26186194]; LMF1 (BioGRID) [PMID 26186194]; LMF2 (BioGRID) [PMID 26186194]; MGRN1 (BioGRID) [PMID 26186194, 33961781]; MYORG (BioGRID) [PMID 26186194]; NOMO1 (BioGRID) [PMID 33961781]; NXPE3 (BioGRID) [PMID 26186194]; OAF (IntAct/BioGRID) [PMID 26186194, 28514442]; OS9 (BioGRID) [PMID 33961781]; PGAP1 (BioGRID) [PMID 26186194]; PGAP6 (IntAct/BioGRID) [PMID 26186194, 28514442, 33961781]; POMT1 (BioGRID) [PMID 26186194]; POMT2 (BioGRID) [PMID 26186194]; PTGFRN (BioGRID) [PMID 26186194]; PTK7 (BioGRID) [PMID 26186194, 33961781]; RTN2 (IntAct/BioGRID) [PMID 26186194, 28514442, 33961781]; SCAP (BioGRID) [PMID 26186194, 33961781]; SEMA4C (BioGRID) [PMID 26186194]; SGCB (BioGRID) [PMID 26939788]; SMIM3 (IntAct/BioGRID) [PMID 32296183]; SPPL2B (IntAct/BioGRID) [PMID 26186194, 28514442]; SYNGR3 (BioGRID) [PMID 26186194, 33961781]; SYVN1 (BioGRID) [PMID 33961781]; TGFBR3 (IntAct/BioGRID) [PMID 26186194, 28514442, 33961781]; TMEM106C (BioGRID) [PMID 33961781].
ATP1B4 interacts with TMEM131L (BioGRID) [PMID 33961781]; TMEM30A (BioGRID) [PMID 33961781]; TMEM59L (IntAct/BioGRID) [PMID 26186194, 28514442, 33961781]; TMEM67 (IntAct/BioGRID) [PMID 26186194, 28514442, 33961781]; TMX4 (IntAct/BioGRID) [PMID 28514442, 33961781]; TRIM37 (BioGRID) [PMID 32916597]; TSPAN2 (IntAct/BioGRID) [PMID 32296183]; TXNDC15 (IntAct/BioGRID) [PMID 26186194, 28514442, 33961781]; UBE2J1 (BioGRID) [PMID 33961781].